INPP4B (Homo sapiens): relations recorded in curated interaction databases

INPP4B interacts with AIMP2 (BioGRID) [PMID 35831314]; AP1B1 (BioGRID) [PMID 35831314]; AP1G1 (BioGRID) [PMID 35831314]; AP1M1 (BioGRID) [PMID 35831314]; CAP2 (BioGRID) [PMID 35831314]; DNAJC3 (BioGRID) [PMID 35831314]; DPP3 (BioGRID) [PMID 35831314]; EEF1E1 (BioGRID) [PMID 35831314]; ELAVL1 (BioGRID) [PMID 19322201]; GBE1 (BioGRID) [PMID 35831314]; GORASP2 (BioGRID) [PMID 35831314]; HNRNPR (BioGRID) [PMID 35831314]; ITPK1 (BioGRID) [PMID 35831314]; MAP3K20 (BioGRID) [PMID 35831314]; MSH2 (BioGRID) [PMID 35831314]; PPM1H (BioGRID) [PMID 35831314]; PYCARD (IntAct/BioGRID) [PMID 24407287]; SCIN (BioGRID) [PMID 35831314]; SEPTIN9 (BioGRID) [PMID 35831314]; SLC31A1 (BioGRID) [PMID 33961781]; TRMT6 (BioGRID) [PMID 35831314]; TRMT61A (BioGRID) [PMID 35831314]; UBA1 (BioGRID) [PMID 35831314]; ZNF131 (BioGRID) [PMID 26841866]; ZNF252P-AS1 (BioGRID) [PMID 33961781].